CCDC22
Homo sapiens, Enrichr library BioPlex 2017

Set type: proteins that physically interact with the named protein or belong to its complex
Resource: http://bioplex.hms.harvard.edu/

Genes (33):
ABI1, ABI2, BIRC6, CCDC93, COG6, COMMD1, COMMD10, COMMD2, COMMD3, COMMD4, COMMD5, COMMD6, COMMD7, COMMD8, COMMD9, CYFIP2, DENND10, FAM167A, KIF2B, MIA2, MTMR2, NONO, ODAD3, POTEI, PSMD7,
PSPC1, SPAG5, TRIM16L, VIPAS39, VPS29, VPS33B, VPS35L, ZWINT
